Compound: Bromotheophylline
Species: Homo sapiens
Database: Probes & Drugs

Targets (4):
- ADORA1 (adenosine A1 receptor): biochemical pActivity 4.99
- ADORA3 (adenosine A3 receptor): antagonist
- ADORA2B (adenosine A2b receptor): antagonist
- ADORA2A (adenosine A2a receptor): antagonist
